Abnormal Insulin Secretion MP:0003564
Mus musculus, Enrichr library MGI Mammalian Phenotype Level 4 2024

Set type: genes associated with a phenotype
Resource: http://www.informatics.jax.org/

Genes (14):
- Abcc8 (ATP-binding cassette, sub-family C member 8)
- Eif2ak3 (eukaryotic translation initiation factor 2 alpha kinase 3)
- Ffar4 (free fatty acid receptor 4)
- Gast (gastrin)
- Gjd2 (gap junction protein, delta 2)
- Kcnh6 (potassium voltage-gated channel, subfamily H (eag-related), member 6)
- Lep (leptin)
- Lepr (leptin receptor)
- Gck (glucokinase)
- Rapgef4 (Rap guanine nucleotide exchange factor (GEF) 4)
- Sidt2 (SID1 transmembrane family, member 2)
- Snap25 (synaptosomal-associated protein 25)
- Stat4 (signal transducer and activator of transcription 4)
- Thra (thyroid hormone receptor alpha)
